Regulator: Krba1 (KRAB domain containing 3)
Species: Mus musculus
Database: RegNetwork

Targets (1):
- Lyg2 (lysozyme G-like 2)
